chronological lifespan: decreased
Candida albicans SC5314, Candida Genome Database phenotype annotations

The number of days that a culture remains viable in stationary phase.

Genes whose perturbation gives this phenotype (6):
- ECM33 (Ecm33p): null, homozygous diploid, classical genetics PMID:26870022
- GOA1 (Goa1p): null, homozygous diploid, classical genetics PMID:21398508
- NUO1 (Nuo1p): null, homozygous diploid, classical genetics PMID:25801605
- NUO2 (Nuo2p): null, homozygous diploid, classical genetics PMID:25801605
- RIM15 (protein kinase): null, homozygous diploid, classical genetics, under normal oxygen levels PMID:21335533
- SCH9 (serine/threonine protein kinase): null, homozygous diploid, classical genetics, under normal oxygen levels PMID:21335533
